Relations of Homo sapiens C11orf58 in MSigDB transcription factor motif sets, through Pathway Commons

C11orf58 has its expression controlled by FOXO4; NFE2L1; POU2F1; POU3F2; SOX9.